Organism: Homo sapiens
Source: Harmonizome dataset GeneRIF Biological Term Annotations
Set type: biological term
Association: gene-biological term associations from literature-supported statements describing functions of genes
Measurement: association by literature curation

Genes (65):
- ADCYAP1 (adenylate cyclase activating polypeptide 1)
- AKT1 (AKT serine/threonine kinase 1)
- APOA1 (apolipoprotein A1)
- ARHGEF12 (Rho guanine nucleotide exchange factor 12)
- CAMK2A (calcium/calmodulin dependent protein kinase II alpha)
- CASR (calcium sensing receptor)
- CBL (Cbl proto-oncogene)
- CCL15 (C-C motif chemokine ligand 15)
- CCL23 (C-C motif chemokine ligand 23)
- CCN2 (cellular communication network factor 2)
- CCNB1 (cyclin B1)
- CCND3 (cyclin D3)
- CD244 (CD244 molecule)
- CD44 (CD44 molecule (IN blood group))
- CYP2C19 (cytochrome P450 family 2 subfamily C member 19)
- EGFR (epidermal growth factor receptor)
- ERBB2 (erb-b2 receptor tyrosine kinase 2)
- F2R (coagulation factor II thrombin receptor)
- FCER1A (Fc epsilon receptor Ia)
- FGF2 (fibroblast growth factor 2)
- FNTB (farnesyltransferase, CAAX box, subunit beta)
- GHSR (growth hormone secretagogue receptor)
- GNA11 (G protein subunit alpha 11)
- GNAI1 (G protein subunit alpha i1)
- GNAO1 (G protein subunit alpha o1)
- GNAQ (G protein subunit alpha q)
- GNB1 (G protein subunit beta 1)
- GORAB (golgin, RAB6 interacting)
- HLA-A (major histocompatibility complex, class I, A)
- HLA-B (major histocompatibility complex, class I, B)
- HLA-C (major histocompatibility complex, class I, C)
- ITPK1 (inositol-tetrakisphosphate 1-kinase)
- KCNQ2 (potassium voltage-gated channel subfamily Q member 2)
- LYN (LYN proto-oncogene, Src family tyrosine kinase)
- MAPK1 (mitogen-activated protein kinase 1)
- MAPK3 (mitogen-activated protein kinase 3)
- MMP13 (matrix metallopeptidase 13)
- NFATC1 (nuclear factor of activated T cells 1)
- PAWR (pro-apoptotic WT1 regulator)
- PDIA3 (protein disulfide isomerase family A member 3)
- PIK3R6 (phosphoinositide-3-kinase regulatory subunit 6)
- PITPNA (phosphatidylinositol transfer protein alpha)
- PKD1 (polycystin 1, transient receptor potential channel interacting)
- PLCB1 (phospholipase C beta 1)
- PLCB2 (phospholipase C beta 2)
- PLCB3 (phospholipase C beta 3)
- PLCD1 (phospholipase C delta 1)
- PLCE1 (phospholipase C epsilon 1)
- PLCG1 (phospholipase C gamma 1)
- PLCG2 (phospholipase C gamma 2)
- PLCH1 (phospholipase C eta 1)
- PLCZ1 (phospholipase C zeta 1)
- PRKCD (protein kinase C delta)
- PROK1 (prokineticin 1)
- PSEN1 (presenilin 1)
- RACK1 (receptor for activated C kinase 1)
- RAF1 (Raf-1 proto-oncogene, serine/threonine kinase)
- SH2D1A (SH2 domain containing 1A)
- SH3BP2 (SH3 domain binding protein 2)
- SYK (spleen associated tyrosine kinase)
- TAP2 (transporter 2, ATP binding cassette subfamily B member)
- TAPBP (TAP binding protein)
- TLR2 (toll like receptor 2)
- TRPC3 (transient receptor potential cation channel subfamily C member 3)
- VIP (vasoactive intestinal peptide)

Gene list: plc
